# EPAS1

Organism: Homo sapiens
Source: Harmonizome dataset Pathway Commons Protein-Protein Interactions
Set type: interacting protein
Association: protein-protein associations from low-throughput or high-throughput protein-protein interaction data
Measurement: association by data aggregation

endothelial PAS domain protein 1. This gene encodes a transcription factor involved in the induction of genes regulated by oxygen, which is induced as oxygen levels fall. The encoded protein contains a basic-helix-loop-helix domain protein dimerization domain as well as a domain found in proteins in signal transduction pathways which respond to oxygen levels. Mutations in this gene are associated with erythrocytosis familial type 4. [provided by RefSeq, Nov 2009] (NCBI Entrez Gene Database, 2034)

Genes (119):
AKAP8L, APC, APEX1, ARID1B, ARNT, ARNT2, BAG2, BATF, BATF2, BATF3, BBS1, BBS2, BBS4, BCL7C, BMAL1, BMAL2, CNOT1, CNOT10, CNOT7, CREBBP, CTNNB1, DBP, DCAF7, DDIT3, DNAJA2,
DPF2, DPY30, E2F4, EGLN1, EGLN2, EGLN3, EIF3E, EIF4A1, EIF4E2, ELAVL1, ELOB, ELP1, EMD, EP300, ETS1, EWSR1, F12, GTF3C3, HIF1A, HIF1AN, HSP90AA1, HSPA4, JUN, KDM1A, KLHL20,
LAMP1, MAP1LC3A, MAX, MCM3, MCM7, MED1, MED10, MED11, MED12, MED14, MED15, MED16, MED17, MED18, MED20, MED22, MED23, MED24, MED25, MED26, MED27, MED29, MED4, MED7, MED8,
MEF2C, MITF, NANOG, NCAPD3, NDN, NEDD8, NPM1, PDK1, PDPK1, PHB1, PHB2, PIAS2, PKM, PRKD1, PSMB1, PSMC3, PSMD1, RBM4, SIN3A, SMAD3, SMARCA2, SMARCA4, SMARCB1, SMARCC1, SMARCC2,
SOX10, SOX2, SP1, SPP1, SQSTM1, SSBP3, STAT5A, STUB1, SUMO1, SUMO2, TERF2IP, TFAP2A, TRIM33, UBC, USP8, VHL, WRNIP1, XPO1, YTHDF2

Link: http://www.ncbi.nlm.nih.gov/gene/2034
